GO term: protein sumoylation
Species: Candida tropicalis MYA-3404
Database: Gene Ontology annotations
Description: The process in which a SUMO protein (small ubiquitin-related modifier) is conjugated to a target protein via an isopeptide bond between the carboxy-terminus of SUMO with an epsilon-amino group of a lysine residue of the target protein.
Identifier: GO:0016925
Synonyms: protein sumolation; small ubiquitin-related protein 1 conjugation; SUMO-protein conjugation; sumoylation
Parent terms: is a peptidyl-lysine modification; is a protein modification by small protein conjugation
Aspect: biological process
Evidence codes: IEA electronic annotation

Genes annotated directly (3):
- CTRG_03100 (E2 SUMO-conjugating protein): acts upstream of or within, IEA
- FGR3 (Fgr3p): acts upstream of or within, IEA
- SMT3 (SUMO family protein): acts upstream of or within, IEA
